# GTP-dependent protein binding

Organism: Mus musculus
Source: Gene Ontology annotations
Aspect: molecular function
Evidence codes: IEA electronic annotation; IPI physical interaction; ISO sequence orthology; ISS sequence or structural similarity

Binding to a protein or protein complex when at least one of the interacting partners is in the GTP-bound state.

Genes annotated directly (12):
- Arl13b (ADP-ribosylation factor-like 13B): enables, IPI with Exoc4 (occurs in kidney inner medulla collecting duct epithelial cell) PMID:26582389; IPI with Exoc2 (occurs in kidney inner medulla collecting duct epithelial cell) PMID:26582389
- Rab3c (RAB3C, member RAS oncogene family): enables, IPI with Rab3d (has input Rab3d) PMID:21262767; IEA
- Exoc2 (exocyst complex component 2): enables, IPI with Arl13b (occurs in kidney inner medulla collecting duct epithelial cell) PMID:26582389
- Rac1 (Rac family small GTPase 1): enables, IPI with Pard6a PMID:10954424
- Dynlt1b (dynein light chain Tctex-type 1B): enables, IPI with Rab3d (has input Rab3d) PMID:21262767; IPI with Rab3c (has input Rab3c) PMID:21262767; IPI with Rab3a (has input Rab3a) PMID:21262767; IPI with Rab3b (has input Rab3b) PMID:21262767
- Rab3a (RAB3A, member RAS oncogene family): enables, IPI with Rab3d (has input Rab3d) PMID:21262767; IEA
- Rab3b (RAB3B, member RAS oncogene family): enables, IPI with Rab3d (has input Rab3d) PMID:21262767; IEA
- Cdc42 (cell division cycle 42): enables, IPI with Pard6a PMID:10954424
- Rab3d (RAB3D, member RAS oncogene family): enables, IPI with Rab3d (has input Rab3d) PMID:21262767
- Exoc4 (exocyst complex component 4): enables, IPI with Arl13b (occurs in kidney inner medulla collecting duct epithelial cell) PMID:26582389
- Rapgef5 (Rap guanine nucleotide exchange factor (GEF) 5): enables, ISS; ISO
- Pard6a (par-6 family cell polarity regulator alpha): enables, IPI with Cdc42 PMID:10954424; IPI with Rac1 PMID:10954424

Genes annotated directly: enables, IEA; ISO (10):
- Dnm1l (dynamin 1-like)
- Mras (muscle and microspikes RAS)
- Ap1g1 (adaptor protein complex AP-1, gamma 1 subunit)
- Rab5b (RAB5B, member RAS oncogene family)
- Eea1 (early endosome antigen 1)
- Arfip2 (ARF interacting protein 2)
- Ap3b1 (adaptor-related protein complex 3, beta 1 subunit)
- Rapgef6 (Rap guanine nucleotide exchange factor (GEF) 6)
- Hps6 (HPS6, biogenesis of lysosomal organelles complex 2 subunit 3)
- Rab38 (RAB38, member RAS oncogene family)

Genes annotated directly: enables, ISO (5):
Gch1, Gchfr, Rab32, Rab34, Unc13b

Identifier: GO:0030742
Parent terms: is a protein binding
